GO term: activation-induced cell death of T cells
Species: Rattus norvegicus
Database: Gene Ontology annotations
Description: A T cell apoptotic process that occurs towards the end of the expansion phase following the initial activation of mature T cells by antigen and is triggered by T cell receptor stimulation and signals transmitted via various surface-expressed members of the TNF receptor family such as Fas ligand, Fas, and TNF and the p55 and p75 TNF receptors.
Identifier: GO:0006924
Synonyms: activation-induced cell death of T lymphocytes; activation-induced cell death of T-cells; activation-induced cell death of T-lymphocytes
Parent terms: is a T cell apoptotic process; part of T cell homeostasis
Aspect: biological process
Evidence codes: IBA biological aspect of ancestor; ISO sequence orthology

Genes annotated directly (2):
- Fas (Fas cell surface death receptor): acts upstream of or within, ISO | involved in, IBA
- Siva1 (SIVA1, apoptosis-inducing factor): involved in, IBA; ISO

Genes annotated directly: acts upstream of or within, ISO (4):
Akt1, Dnaja3, Il2ra, Rps6
